Organism: Homo sapiens
Source: Enrichr library DSigDB
Set type: genes related to a drug: targets, kinase assay hits, perturbation signatures and literature links
Resource: http://tanlab.ucdenver.edu/DSigDB/DSigDBv1.0/

Genes (22):
DRD1, HTR1D, MYC, HTR1B, HTR1F, DRD2, RGS4, DRD3, ALDH1A1, HTR5A, RECQL, ADRA2B, HTR2C, VDR, HTR2B, HTR7, EHMT2, AHR, HTR1E, HTR6, HTR2A, ADRA2A

Set: methysergide
